# hydrolase activity, acting on ester bonds

Organism: Gallus gallus
Source: Gene Ontology annotations
Aspect: molecular function
Further genes annotated only to more specific terms: 649
Evidence codes: IBA biological aspect of ancestor; IEA electronic annotation

Catalysis of the hydrolysis of any ester bond.

Genes annotated directly (4):
- PGAP3 (post-GPI attachment to proteins 3): enables, IBA; IEA
- LDAH (lipid droplet associated hydrolase): enables, IBA
- C11orf54 (C11orf54 homolog): enables, IBA; IEA
- IAH1 (isoamyl acetate-hydrolyzing esterase 1 homolog): enables, IEA; IBA

Genes annotated directly: enables, IEA (26):
- ERCC5 (ERCC excision repair 5, endonuclease)
- LYPLA1 (lysophospholipase 1)
- LOC770870 (lipase member M-like)
- EXO1 (exonuclease 1)
- TATDN1 (TatD DNase domain containing 1)
- NOCT (nocturnin)
- LIPA (lipase A, lysosomal acid type)
- LOC770883 (lipase member M-like)
- ASPA (aspartoacylase)
- NT5E (5'-nucleotidase ecto)
- LIPML5 (lipase member M-like 5)
- PTER (phosphotriesterase related)
- GPLD1 (glycosylphosphatidylinositol specific phospholipase D1)
- PLB1 (phospholipase B1)
- ESD (esterase D)
- LYPLA2 (lysophospholipase 2)
- LYPLAL1 (lysophospholipase like 1)
- DBR1 (debranching RNA lariats 1)
- NOTUM (NOTUM, palmitoleoyl-protein carboxylesterase)
- LIPML4 (lipase member M-like 4)
- FAN1 (FANCD2/FANCI-associated nuclease 1)
- FEN1 (flap structure-specific endonuclease 1)
- AOAH (acyloxyacyl hydrolase)
- A0A8V0ZAP9
- PGAP1 (post-GPI attachment to proteins 1)
- LOC770890 (lipase member M-like)

Identifier: GO:0016788
Synonyms: esterase activity
Parent terms: is a hydrolase activity
Child terms with annotated genes: single-stranded DNA endonuclease activity (7); ribonuclease MRP activity (1); exonuclease activity (64); sulfuric ester hydrolase activity (14); lipase activity (119); thiolester hydrolase activity (38); DNA endonuclease activity, producing 5'-phosphomonoesters (12); DNA endonuclease activity, producing 3'-phosphomonoesters (6); RNA endonuclease activity producing 5'-phosphomonoesters, hydrolytic mechanism (110); double-stranded RNA-specific ribonuclease activity (3); deoxyribonuclease (pyrimidine dimer) activity (1); phosphoric ester hydrolase activity (314); flap endonuclease activity (7); carboxylic ester hydrolase activity (116); N-acetyltaurine hydrolase activity (1); double-stranded DNA endonuclease activity (1)
